smallpox
Mus musculus, Alliance of Genome Resources disease annotations

A viral infectious disease that results in infection located in skin, has material basis in Variola virus (Orthopoxvirus variola), which is transmitted by droplets from oral, nasal or pharyngeal mucosa, transmitted by contact with the body fluids, or transmitted by fomites. The infection results in formation of lesions, first on the face, hands and forearms and later on the trunk.

Identifier: DOID:8736
Synonyms: variola; variolas
Parent terms: is a milker's nodule; is a Viral Skin Diseases
Evidence codes: IEA electronic annotation

Associated genes (2):
- Irf1 (interferon regulatory factor 1): implicated via orthology, IEA based on IRF1 (Hsa)
- Mthfr (methylenetetrahydrofolate reductase): implicated via orthology, IEA based on MTHFR (Hsa)
